Set: lipid translocation (GO:0034204)
Species: Caenorhabditis elegans
Database: WormEnrichr library GO Biological Process GeneRIF
Set type: genes linked to the term through PubMed papers that mention both

Genes (21):
- sorf-1 (Suppressor of organelle fusion 1)
- sorf-2 (Suppressor of organelle fusion 2)
- mafr-1 (Repressor of RNA polymerase III transcription MAF1)
- cil-7 (CILiary localization)
- sur-7 (SUppressor of activated let-60 Ras)
- unc-13 (Phorbol ester/diacylglycerol-binding protein unc-13;Protein kinase C)
- crt-1 (Calreticulin)
- ccz-1 (Vacuolar fusion protein CCZ1 homolog)
- lpr-1 (Lipocalin domain-containing protein;Lipocln_cytosolic_FA-bd_dom domain-containing protein)
- lpr-3 (Lipocalin domain-containing protein)
- asm-3 (Putative sphingomyelin phosphodiesterase asm-3;Sphingomyelin phosphodiesterase)
- cccp-1 (CARD domain-containing protein)
- cnt-1 (ANK_REP_REGION domain-containing protein;Arf-GAP with coiled-coil, ANK repeat and PH domain-containing protein 2;Truncated cnt-1)
- nog-1 (Nucleolar GTP-binding protein 1)
- xbp-1 (X-box-binding protein 1)
- cpl-1 (Cathepsin L-like)
- sar-1 (Small COPII coat GTPase SAR1)
- trx-1 (Thioredoxin-1)
- nduf-7 (putative NADH dehydrogenase)
- haf-9 (ABC-type antigen peptide transporter)
- haf-4 (ABC-type antigen peptide transporter)
